Organism: Homo sapiens
Source: Enrichr library BioPlex 2017
Set type: proteins that physically interact with the named protein or belong to its complex
Resource: http://bioplex.hms.harvard.edu/

Genes (12):
CDK15, ECH1, GGPS1, MAGEA4, MAPK14, MYL10, MYL3, MYL6, NAP1L5, PARVA, PPP2R2D, TRPC4AP

Set: IQGAP1
